Gene list: ACTA1
Species: Homo sapiens
Database: Harmonizome dataset Pathway Commons Protein-Protein Interactions
Description: actin, alpha 1, skeletal muscle. The product encoded by this gene belongs to the actin family of proteins, which are highly conserved proteins that play a role in cell motility, structure and integrity. Alpha, beta and gamma actin isoforms have been identified, with alpha actins being a major constituent of the contractile apparatus, while beta and gamma actins are involved in the regulation of cell motility. This actin is an alpha actin that is found in skeletal muscle. Mutations in this gene cause nemaline myopathy type 3, congenital myopathy with excess of thin myofilaments, congenital myopathy with cores, and congenital myopathy with fiber-type disproportion, diseases that lead to muscle fiber defects. [provided by RefSeq, Jul 2008] (NCBI Entrez Gene Database, 58)
Link: http://www.ncbi.nlm.nih.gov/gene/58
Set type: interacting protein
Association: protein-protein associations from low-throughput or high-throughput protein-protein interaction data
Measurement: association by data aggregation

Genes (576):
ABCE1, ABL1, ABLIM2, ABLIM3, ABRA, ACACA, ACLY, ACSL5, ACTA2, ACTB, ACTBL2, ACTC1, ACTG1, ACTG2, ACTL6A, ACTN1, ACTN4, ACTR10, ACTR1B, ADSS2, AFAP1, AFG3L2, AHCY, AIF1, AIFM1,
AJUBA, AKT1, ALDH8A1, ALYREF, AMOT, ANXA2, ANXA8, AP1G2, AP2M1, AP3B1, AP3D1, APC2, APLP1, ARC, ARHGAP32, ARPC1A, ARPC1B, ARPC2, ARPC3, ARPC4, ARPC5, ARPC5L, ARR3, ARRB1, ARRB2,
ATP2A2, ATP5F1A, ATP5F1B, ATP5PO, ATR, BACH2, BASP1, BCLAF1, BRK1, BTK, CALD1, CALM1, CALML5, CAMK2G, CAPG, CAPZA1, CAPZB, CASP3, CBL, CBX1, CCIN, CCT2, CCT3, CCT4, CCT5,
CDH2, CDK2, CDKN2A, CEP57, CFL1, CFL2, CKAP4, CKAP5, CKB, CLIC5, CLTA, CLTC, CNGA3, CNN1, CNP, COPE, COPG2, COQ8A, CORO1C, CORO2B, COTL1, COX6C, CPA1, CPNE8, CRLF3,
CSN2, CSNK1A1, CSNK2A1, CSNK2A2, CSNK2B, CTNNBL1, CTNND1, CTNND2, CTTN, CUL1, CYFIP1, CYFIP2, CYTH1, DBN1, DDB1, DDX3X, DDX5, DGKE, DGKG, DGKH, DGKZ, DHRS2, DHX16, DHX9, DIAPH1,
DIS3, DKC1, DLG1, DMAP1, DMD, DNAH3, DNAJA1, DNASE1, DNM1, DNMBP, DOCK6, DOCK7, DPM3, DPY30, DSTN, DTNA, EEF1A1, EEF1A2, EEF1G, EEF2, EFTUD2, EGFR, EIF3I, EIF3L, EIF4B,
ENAH, EP300, EPB41, EPB41L2, EPS8, ERBB2, ERBB3, ERBB4, ETV6, FARSA, FASN, FER, FGD4, FHOD1, FLNA, FSCN1, FYN, G3BP1, GAPDH, GAS2, GAS7, GC, GSN, GTF2A1, GTF2B,
GTF2E1, GTF2E2, GTF2F1, GTF2H4, GTF2I, H1-10, H1-2, H2AC13, H2AC19, H2AC21, H2AX, H2BC17, H2BC3, H3-3A, H4C6, HACD3, HADHA, HCLS1, HDAC1, HDAC4, HDAC8, HDLBP, HELLS, HIP1, HIP1R,
HK1, HNRNPA1, HNRNPA3, HNRNPH1, HNRNPH3, HNRNPK, HNRNPM, HNRNPR, HNRNPU, HRNR, HSP90AA1, HSP90AB1, HSPA1B, HSPA1L, HSPA5, HSPA6, HSPA7, HSPA8, HSPA9, HSPB1, HTRA2, HTT, IFT54, IGF2BP2, IGHA1,
IGKC, INA, IPO5, IQGAP1, IQGAP3, IRAG1, ISG15, ITGA2, ITPKA, ITPR1, KAT5, KCTD3, KHSRP, KIF23, KIF26A, KIF2A, KIF2C, KIF3A, KLHL20, KPNB1, KRT10, KRT5, KRT9, KTN1, LAS1L,
LASP1, LBR, LDHA, LDHAL6A, LDHB, LGALS3, LIMA1, LIMK1, LRCH1, LRCH2, LRCH3, LRP1B, LRP4, LRRC47, LRRK2, MACF1, MAGED2, MAP1A, MAP1B, MAP3K1, MAP4, MAPK14, MAPRE2, MARK4, MCM3,
MED1, MED21, MIB2, MINPP1, MLPH, MMS19, MOGS, MORF4L1, MORF4L2, MPRIP, MRGBP, MSH2, MSH5, MTHFD2, MTSS1, MYH1, MYH10, MYH11, MYH13, MYH14, MYH2, MYH3, MYH4, MYH6, MYH7,
MYH7B, MYH8, MYH9, MYL1, MYL12B, MYL6, MYLK, MYLK2, MYO10, MYO1B, MYO1C, MYO1D, MYO3A, MYO3B, MYO5A, MYO6, MYO7A, MYO9B, NAT1, NCKAP1, NCLN, NCOA3, NDUFB4, NDUFS1, NEXN,
NMI, NOLC1, NOMO2, NOP10, NPM1, NR3C2, NRAP, NTPCR, NUCLEOLIN, NUP107, NUP133, NUP160, OCLN, OPTN, P4HB, PAK1, PAK2, PAK3, PAK4, PAK5, PAK6, PARVA, PCNA, PCYT1B, PFDN1,
PFKFB3, PFKP, PFN1, PGK1, PGM3, PHACTR1, PHB1, PHGDH, PIK3C2A, PIK3R2, PKM, PLA1A, PLD1, PLN, POLD1, POLR1A, POLR1B, POLR1C, POLR1E, POLR1G, POLR2E, POTEKP, POU5F1, PPIA, PPM1A,
PPM1B, PPP1CA, PPP1CB, PPP1R9B, PRKCA, PRKCD, PRKCE, PRKG1, PRKN, PRMT5, PRPF6, PSMC6, PSMD2, PSMD5, PSMD6, PTCD3, PTCH2, PTGS2, PTPN1, PTPN22, PYCR1, PYGB, RAB11FIP5, RAB1A, RAB27A,
RAB8A, RAC1, RAC2, RACK1, RANBP9, RBM10, RBM39, RELA, RGS3, RHOG, RHOJ, RHOQ, RNF167, RO60, ROCK1, RPL10A, RPL11, RPL12, RPL13, RPL14, RPL19, RPL22, RPL23, RPL23A, RPL24,
RPL3, RPL6, RPL7, RPL7A, RPL8, RPLP0, RPS11, RPS14, RPS15A, RPS16, RPS17, RPS19, RPS2, RPS20, RPS23, RPS27, RPS3, RPS3A, RPS4Y1, RPS5, RPS6KB1, RPS7, RPS8, RRN3, RSU1,
S100A1, S100A4, S100A8, S100A9, SAG, SAMHD1, SCIN, SCYL2, SDC3, SENP3, SF3B2, SF3B3, SFPQ, SFXN1, SHC1, SLC25A1, SLC25A11, SLC25A22, SLC25A4, SLC25A5, SLC25A6, SLFN5, SMAP1, SMARCA4, SMARCB1,
SMARCC1, SMARCC2, SMARCD1, SMARCE1, SMTN, SMURF2, SNCA, SNRPD1, SORBS1, SPIN1, SPRR1A, SPTA1, SPTAN1, SPTBN2, SPTLC1, SRC, SRRM2, SSH1, SSH3, SSR4, STK38, STK38L, STXBP5, SUGT1, SUMO3,
TAF1, TAGLN, TCOF1, TCP1, TES, THOC1, THRAP3, TJP1, TLN1, TLN2, TMOD3, TMPO, TMSB4X, TMSB4Y, TNNI1, TNNI3, TNNI3K, TOR1AIP1, TP53, TPM1, TPM2, TPM3, TPM4, TRAP1, TRIM63,
TRIP6, TSC1, TTN, TUBA1A, TUBA1C, TUBA3C, TUBA4A, TUBB, TUBB2A, TUBB2B, TUBB4B, TUBG1, TUFM, TWF1, UBA52, UBB, UBC, UBE3A, UBE3C, UBL4A, USP24, USP25, USP6NL, UTRN, VASP,
VAV1, VCL, VIL1, VIM, VPS4A, WASF1, WASF2, WASL, WDR5, WDR77, WIPF1, XIRP1, XPO6, XRCC5, YBX1, YES1, YME1L1, YWHAB, YWHAE, YWHAG, YWHAH, YWHAQ, YWHAZ, ZNF16, ZRANB2,
ZYX
